# lomefloxacin

Organism: Homo sapiens
Source: DSigDB
Evidence: PubChem bioassay activity

Targets (1):
- EHMT2 (euchromatic histone lysine methyltransferase 2): Potency 11.2202 uM
